# Cyclic GMP

Organism: Homo sapiens
Source: Harmonizome dataset HMDB Metabolites of Enzymes
Set type: metabolite
Association: protein-metabolite associations by manual literature curation
Measurement: association by literature curation

Genes (46):
ADCY7, CNGA1, GUCY1B2, PDE4D, ADCY5, PDE7A, GUCY1B1, PDE2A, ADCY9, PDE6G, ADCY4, PDE6D, GUCY2D, PDE6A, CNGB3, PDE4B, PDE4C, PDE9A, NPR1, PDE7B, PDE8A, PDE11A, PDE3B, PDE4A, PDE3A,
ADCY2, PDE6H, ADCY6, ADCY10, PDE1B, PDE10A, PDE6C, PDE6B, ADCY8, ADCY1, NPR2, ADCY3, GUCY2F, CNGA3, GUCY2C, PDE5A, PDE1A, PDE8B, GUCY1A1, GUCY1A2, PDE1C

Link: http://www.hmdb.ca/metabolites/HMDB01314
